TRPM6 (transient receptor potential cation channel subfamily M member 6)
Homo sapiens, KEA3, GTEx.coexp library

Content: genes co-expressed with the kinase across GTEx samples

Co-expressed genes (300):
ABCC13, ABHD3, ADAM8, ADGRE2, ADGRE3, ADGRG3, ADTRP, AHCYL2, ANKRD40CL, ANKS4B, AOAH, AOC1, APBB1IP, APOBEC3A, APOBR, ARHGAP27, ARL11, ARRB2, ATOH1, ATP10B, ATP6V0D1, B3GALT5, B3GNT8, B4GALNT2, BAIAP2L2,
BAK1, BCL2L15, BEST2, BEST4, BIN2, BST1, BTNL3, BTNL8, C16orf54, C19orf38, C3orf86P, C5AR2, CA1, CA4, CA7, CACNA2D4, CALML4, CANT1, CAPN5, CASP1, CASP5, CCNJL, CD300LF, CDA, CDH17,
CDKN2B-AS1, CDX1, CDX2, CEACAM1, CEACAM3, CEACAM5, CEACAM7, CES3, CFL1, CFP, CHST5, CKLF, CLDN3, CLDN7, CLEC4A, CLN3, CLRN3, COXFA4L3, CPPED1, CSF2RA, CSF2RB, CSF3R, CTSS, CXCR1, CYRIB,
CYTH4, DGKQ, DHRS9, DNM2, DOK3, DQX1, DSG2, EFHD2, EFNA2, ELF4, ENTPD8, EPCAM, EPCAM-DT, EPHA10, EPS8L3, ETHE1, EVI2B, FABP1, FAM157A, FAR2, FCGR1BP, FCGR2A, FFAR2, FGD3, FHIP1B,
FOXH1, FPR1, FPR2, FRAT2, FRYL, FUT7, FXYD3, FYB1, GAL3ST2, GAU1, GCNT3, GMIP, GPA33, GPR141, GPR160, GPR35, GPSM3, GRK6, GUCA2A, GUCA2B, GUCY2C, H3-3A, HBA2, HBB, HCK,
HEPACAM2, HHLA2, HOXB9, HSD11B2, HSD17B11, HTATIP2, HTR3E, IGSF6, IHH, IL10RB, IL17RA, IL18RAP, ISX, ITGAM, JAML, KCNE3, KRT20, KRT8, LGALS4, LGALS9, LILRA1, LILRA2, LILRA6, LILRB3, LIMK2,
LINC00937, LINC01559, LINC01637, LINC01843, LINC02000, LINC02023, LINC02313, LINC02441, LINC02490, LITAF, LPAR2, LRRC19, LRRC25, LRRC31, LRRC75A, MARVELD3, MBOAT7, MCTP2, MEFV, MIER3, MISP, MS4A12, MTM1, MTMR11, MUC12,
MUC13, MUC2, MVP, MYD88, MYO1F, MYO7B, NAAA, NAIP, NANS, NCF2, NCF4, NFE2, NHERF4, NLRP12, NOX1, NPL, NXPE1, NXPE2, NXPE4, OSCAR, OTOP2, OTULINL, P2RX4, PEAK3, PELATON,
PGS1, PHGR1, PIGR, PIGZ, PIK3CG, PLA2G10, PLAC8, PLBD1, PLS1, POC1B, PPP1R14D, PRAM1, PRKCD, PROK2, PRR13, PRR15, PRR5L, PSEN1, PSTPIP1, PTPRJ, PYCARD, PYY, RAB19, RALB, RASGRP4,
RGL4, RGS19, RHOG, RIPK3, RIPOR2, RNF149, RPS6KA1, RUBCNL, RXFP4, S100Z, SACK1E, SATB2, SATB2-AS1, SECTM1, SELENBP1, SELPLG, SIGLEC14, SIGLEC5, SIGLEC7, SIGLEC9, SIRPB1, SIRPB2, SIRT6, SLC12A9, SLC22A4,
SLC26A2, SLC26A3, SLC44A4, SLC51B, SLC67A1, SLC67A1-AS, SMIM31, SORL1, SPI1, SPTLC2, SQOR, ST14, ST6GALNAC1, STK38, STX3, STXBP2, SULT1B1, TBXAS1, TDP2, TINAG, TJP3, TLR1, TMCC3, TMEM150B, TMEM170A,
TMEM236, TMEM45B, TMEM54, TMIGD1, TNFRSF10C, TNFSF13B, TRABD2A, TRIM31, TSPAN1, TSPAN8, TUBAL3, TYROBP, UGT1A10, UGT2A3, UGT2B17, URAD, USH1C, VASP, VAV1, VDR, VIL1, WAS, XPO6, ZDHHC18, ZG16
